thin myocardium compact layer
Mus musculus (genes given as human orthologs), Harmonizome dataset MPO Gene-Phenotype Associations

reduced thickness of the outer, dense layer of the myocardium (Mammalian Phenotype Ontology, MP_0004057)

Link: http://www.informatics.jax.org/searches/Phat.cgi?id=MP:0004057
Set type: phenotype
Association: gene-phenotype associations from phenotyping studies of knockout mice
Measurement: association by various assays depending on phenotype

Genes (31):
ARID3A ATP2A2 CALCRL CALR CREBBP EGLN1 EP300 FES FOXP1 GATA4 GJA1 GRK2 HEXIM1 HHEX HOPX JMJD6 MAP3K7 MAPK11 MED1 MYCN MYL2 NCOA6 NODAL NPRL3 PPARG
PTPN11 SPTAN1 VCAM1 VEGFA YWHAE ZFPM2
